microRNA set: KDM1B
Species: Homo sapiens
Database: miEAA, miRTarBase mature

microRNAs (4):
hsa-miR-192-5p hsa-miR-148b-3p hsa-miR-215-5p hsa-miR-373-3p
